neuron projection extension (GO:1990138)
Homo sapiens, miEAA, GO Annotations indirect mature

microRNAs (110):
- hsa-let-7d-5p
- hsa-miR-101-3p
- hsa-miR-1226-3p
- hsa-miR-1229-3p
- hsa-miR-122b-5p
- hsa-miR-124-3p
- hsa-miR-130b-5p
- hsa-miR-136-3p
- hsa-miR-142-3p
- hsa-miR-148a-3p
- hsa-miR-148b-3p
- hsa-miR-150-3p
- hsa-miR-152-3p
- hsa-miR-155-5p
- hsa-miR-15a-5p
- hsa-miR-15b-5p
- hsa-miR-16-5p
- hsa-miR-181a-5p
- hsa-miR-182-5p
- hsa-miR-183-3p
- hsa-miR-186-3p
- hsa-miR-192-5p
- hsa-miR-195-5p
- hsa-miR-200a-3p
- hsa-miR-200a-5p
- hsa-miR-208a-3p
- hsa-miR-208b-3p
- hsa-miR-2113
- hsa-miR-214-3p
- hsa-miR-215-5p
- hsa-miR-22-3p
- hsa-miR-221-3p
- hsa-miR-25-3p
- hsa-miR-26b-5p
- hsa-miR-28-5p
- hsa-miR-3074-3p
- hsa-miR-30a-5p
- hsa-miR-3135a
- hsa-miR-3144-3p
- hsa-miR-3162-3p
- hsa-miR-320a-3p
- hsa-miR-323a-5p
- hsa-miR-324-3p
- hsa-miR-331-3p
- hsa-miR-335-5p
- hsa-miR-34a-3p
- hsa-miR-34a-5p
- hsa-miR-34b-5p
- hsa-miR-34c-3p
- hsa-miR-3617-5p
- hsa-miR-3658
- hsa-miR-3688-5p
- hsa-miR-370-3p
- hsa-miR-375-3p
- hsa-miR-376a-3p
- hsa-miR-378a-3p
- hsa-miR-3973
- hsa-miR-4252
- hsa-miR-4255
- hsa-miR-4282
- hsa-miR-4323
- hsa-miR-4474-3p
- hsa-miR-449b-3p
- hsa-miR-455-3p
- hsa-miR-4753-3p
- hsa-miR-4765
- hsa-miR-4793-3p
- hsa-miR-483-5p
- hsa-miR-499a-5p
- hsa-miR-500a-5p
- hsa-miR-5010-3p
- hsa-miR-506-3p
- hsa-miR-506-5p
- hsa-miR-508-5p
- hsa-miR-512-5p
- hsa-miR-520g-3p
- hsa-miR-520h
- hsa-miR-532-3p
- hsa-miR-532-5p
- hsa-miR-542-3p
- hsa-miR-544a
- hsa-miR-548an
- hsa-miR-548l
- hsa-miR-5582-5p
- hsa-miR-5586-3p
- hsa-miR-5699-5p
- hsa-miR-607
- hsa-miR-624-3p
- hsa-miR-641
- hsa-miR-6501-3p
- hsa-miR-6512-3p
- hsa-miR-6720-5p
- hsa-miR-6800-5p
- hsa-miR-6817-3p
- hsa-miR-6849-3p
- hsa-miR-6873-3p
- hsa-miR-7-5p
- hsa-miR-7108-5p
- hsa-miR-7110-3p
- hsa-miR-744-5p
- hsa-miR-766-3p
- hsa-miR-7703
- hsa-miR-7849-3p
- hsa-miR-7856-5p
- hsa-miR-8062
- hsa-miR-875-5p
- hsa-miR-885-5p
- hsa-miR-891a-3p
- hsa-miR-9-5p
- hsa-miR-92a-3p
